Disease: Animal Toxoplasmosis
Species: Rattus norvegicus
Database: Rat Genome Database disease ontology annotations
Description: Acquired infection of non-human animals by organisms of the genus TOXOPLASMA.
Identifier: DOID:9005106
Synonyms: animal toxoplasmoses
Parent terms: is a Protozoan Infections, Animal; is a toxoplasmosis
Evidence codes: IEP expression pattern; ISO sequence orthology

Genes annotated directly (16):
- Il21 (interleukin 21): ISO PMID:23667536
- Sting1 (stimulator of interferon response cGAMP interactor 1): severity, ISO PMID:31416833
- Nr4a2 (nuclear receptor subfamily 4, group A, member 2): ISO PMID:25855987
- Ido1 (indoleamine 2,3-dioxygenase 1): ISO PMID:31231617
- Il17a (interleukin 17A): ISO PMID:21923716
- Foxp3 (forkhead box P3): ISO PMID:21923716
- Il2rb (interleukin 2 receptor subunit beta): ameliorates, ISO PMID:11286020
- Mir146a (microRNA 146a): ameliorates, ISO PMID:24582962
- Hspd1 (heat shock protein family D (Hsp60) member 1): ISO PMID:8881756
- Il23a (interleukin 23 subunit alpha): ISO PMID:15265921
- Ccr2 (C-C motif chemokine receptor 2): ISO PMID:19741601
- Ldlr (low density lipoprotein receptor): ISO PMID:18316222
- Cd209d (CD209d molecule): treatment, ISO PMID:32391004
- Ccl5 (C-C motif chemokine ligand 5): IEP PMID:15710456
- Rorc (RAR-related orphan receptor C): ISO PMID:21923716
- Il6 (interleukin 6): ISO PMID:21923716
